# AP-4 adaptor complex

Organism: Gallus gallus
Source: Gene Ontology annotations
Aspect: cellular component
Evidence codes: IBA biological aspect of ancestor; IEA electronic annotation

An AP-type membrane coat adaptor complex that consists of beta4, epsilon, mu4 and sigma4 subunits and is found associated with membranes in the trans-Golgi network; it is not clear whether AP-4 forms clathrin coats in vivo.

Genes annotated directly (4):
- AP4B1 (adaptor related protein complex 4 beta 1 subunit): part of, IEA
- AP4M1 (adaptor-related protein complex 4, mu 1 subunit): part of, IBA; IEA
- AP4E1 (adaptor related protein complex 4 epsilon 1 subunit): part of, IEA; IBA
- AP4S1 (adaptor related protein complex 4 sigma 1 subunit): part of, IEA

Identifier: GO:0030124
Parent terms: is a AP-type membrane coat adaptor complex
